Organism: Bos taurus
Source: Gene Ontology annotations
Aspect: molecular function
Evidence codes: IBA biological aspect of ancestor

Genes annotated directly (1):
- NMB: enables, IBA

GO term: neuromedin B receptor binding
Binding to a neuromedin B receptor.
Identifier: GO:0031710
Parent terms: is a bombesin receptor binding
